Neotoma albigula: curated Gene Ontology annotations
Source: UniProt-GOA
Evidence codes: ISS sequence or structural similarity

mitochondrial inner membrane (cellular component, GO:0005743)
- MT-CYB (Cytochrome b): located in, ISS
